# partial lethality

Organism: Mus musculus (genes given as human orthologs)
Source: Harmonizome dataset MPO Gene-Phenotype Associations
Set type: phenotype
Association: gene-phenotype associations from phenotyping studies of knockout mice
Measurement: association by various assays depending on phenotype

the appearance of lower than Mendelian ratios of offspring of a given genotype due to death of some, but not all of the organisms (Mammalian Phenotype Ontology, MP_0010831)

Genes (202):
ABCB6, ABL1, ACE, ACHE, ACKR3, ACSL4, ADAM17, AEBP1, AGPAT2, ALKBH1, APAF1, ARID3A, ATF5, ATM, AVIL, B3GNT5, BAIAP2, BMP2, BRCA1, BRCA2, CACNA2D2, CAMK2A, CBLIF, CBY1, CCN3,
CDK5RAP2, CDKN2A, CFTR, CHD2, CHTOP, CLIC4, CNR1, CNTNAP1, COIL, COL4A3, COL5A2, COL7A1, COLQ, COX6A1, CREB1, CRIM1, CYP11A1, DAAM1, DAB1, DACT1, DDR2, DDX27, DERL2, DIP2B, DLG3,
DNM3OS, DSCC1, EBP, EGLN3, EHD1, EIF3C, EPAS1, F2, F2R, FBXW8, FLNB, FOXB1, FUT8, GABRA2, GAP43, GAPDH, GATA1, GATA2, GCM2, GDF3, GIMAP1-GIMAP5, GIT1, GLG1, GNAS, GPI,
GRHL2, GRID2, H3-3A, HAND1, HDAC2, HERC1, HES7, HOXB4, HP1BP3, HS6ST1, HYAL2, ID2, IDUA, IFT80, IGF1, IGF2BP1, IGF2R, ITSN1, JARID2, KAT14, KCMF1, KCNJ6, KIFBP, KIT, KITLG,
KLF3, KRAS, KRT14, LFNG, LGR4, LHX3, LMNA, LPIN1, LTBP1, MAGOH, MARCHF5, MASP1, MBOAT7, MCPH1, MEG3, MEOX2, MITF, MMUT, MNS1, MSH2, MTA2, MYH10, MYL1, NAGS, NDN,
NFATC3, NFE2, NLRP3, NOS1, NOS2, NOS3, NPC1, NPR2, NR3C1, NTAN1, NTF3, ORAI1, OXR1, PADI4, PCLO, PDLIM5, PELI1, PGAP1, PIP5K1A, PLAGL1, PLVAP, PMP22, PPARGC1B, PPP5C, PRMT3,
PROX1, PRSS8, PTGER4, PTGS2, PTK2, PTPN11, PTPN2, RAI1, RARG, RELN, RHOBTB3, RIGI, ROCK1, ROCK2, RTL1, RYR2, SAV1, SCN4A, SELENOP, SEMA3A, SERPINA10, SETD5, SHANK3, SIRT1, SLC4A1,
SLITRK1, SMARCA4, SMC3, SMPD3, SP6, SREBF1, STXBP5, SUPV3L1, SYNE1, SZT2, TAL1, TBC1D4, TIPE2, TLX2, TOMM5, TP53, TRAF6, TREX1, TRIM21, TSIX, TYR, VEGFA, WNT7B, WWOX, ZC3HC1,
ZFP42, ZMPSTE24

Link: http://www.informatics.jax.org/searches/Phat.cgi?id=MP:0010831
